# MP_ABNORMAL_T_HELPER_2_CELL_NUMBER

Organism: Mus musculus
Source: MSigDB 2026.2.Mm, Mammalian Phenotype Ontology

anomaly in the number of the type of T-helper cell whose cytokine production promotes defense against extracellular parasites and humoral immune responses typical of allergy

Members (19):
- Apoe (apolipoprotein E)
- Chi3l1 (chitinase 3 like 1)
- Ebi3 (Epstein-Barr virus induced gene 3)
- Il13 (interleukin 13)
- Il13ra1 (interleukin 13 receptor, alpha 1)
- Il17b (interleukin 17B)
- Il25 (interleukin 25)
- Il4ra (interleukin 4 receptor, alpha)
- Irf1 (interferon regulatory factor 1)
- Lat (linker for activation of T cells)
- Mbd2 (methyl-CpG binding domain protein 2)
- Mir155 (microRNA 155)
- Mmp9 (matrix metallopeptidase 9)
- Ndfip1 (Nedd4 family interacting protein 1)
- Nfatc2ip (nuclear factor of activated T cells, cytoplasmic, calcineurin dependent 2 interacting protein)
- Polb (polymerase (DNA directed), beta)
- Ptpn13 (protein tyrosine phosphatase, non-receptor type 13)
- Stat6 (signal transducer and activator of transcription 6)
- Tbx21 (T-box 21)

Exact source: MP:0008089
